microRNA set: Mammary Arteries
Species: Homo sapiens
Database: miEAA, miRWalk Organs mature

microRNAs (1):
- hsa-miR-155-5p
